# colonic disease

Organism: Danio rerio
Source: Alliance of Genome Resources disease annotations
Further genes annotated only to more specific terms: 800
Evidence codes: IEA electronic annotation

A intestinal disease located in the colon.

Associated genes (77):
- abce1 (ATP binding cassette subfamily E member 1): marker via orthology, IEA based on ABCE1 (Hsa)
- bcl2a (BCL2 apoptosis regulator a): marker via orthology, IEA based on Bcl2 (Rno)
- braf (B-Raf proto-oncogene, serine/threonine kinase): implicated via orthology, IEA based on BRAF (Hsa)
- ca12 (carbonic anhydrase 12): marker via orthology, IEA based on CA12 (Hsa)
- cad (carbamoyl-phosphate synthetase 2, aspartate transcarbamylase, and dihydroorotase): marker via orthology, IEA based on Cad (Rno)
- ccl38.1 (chemokine (C-C motif) ligand 38, duplicate 1): implicated via orthology, IEA based on CCL2 (Hsa)
- ccl38.6 (chemokine (C-C motif) ligand 38, duplicate 6): implicated via orthology, IEA based on CCL2 (Hsa)
- ccne1 (cyclin E1): marker via orthology, IEA based on Ccne1 (Rno)
- col18a1a (collagen type XVIII alpha 1 chain a): implicated via orthology, IEA based on Col18a1 (Rno)
- col18a1b (collagen type XVIII alpha 1 chain b): implicated via orthology, IEA based on Col18a1 (Rno)
- dnmt1 (DNA methyltransferase 1): implicated via orthology, IEA based on Dnmt1 (Rno)
- dnmt3ba (DNA methyltransferase 3 beta, duplicate a): implicated via orthology, IEA based on DNMT3B (Hsa)
- dnmt3bb.1 (DNA methyltransferase 3 beta, tandem duplicate b.1): implicated via orthology, IEA based on DNMT3B (Hsa)
- dnmt3bb.2 (DNA methyltransferase 3 beta, tandem duplicate b.2): implicated via orthology, IEA based on DNMT3B (Hsa)
- dnmt3bb.3 (DNA methyltransferase beta, tandem duplicate b.3): implicated via orthology, IEA based on DNMT3B (Hsa)
- ehmt2 (euchromatic histone lysine methyltransferase 2): implicated via orthology, IEA based on EHMT2 (Hsa)
- ercc1 (ERCC excision repair 1, endonuclease non-catalytic subunit): implicated via orthology, IEA based on ERCC1 (Hsa)
- f5 (coagulation factor V): marker via orthology, IEA based on F5 (Rno)
- f7 (coagulation factor VII): marker via orthology, IEA based on F7 (Hsa)
- f7i (coagulation factor VIIi): marker via orthology, IEA based on F7 (Hsa)
- fas (Fas cell surface death receptor): marker via orthology, IEA based on Fas (Rno)
- fosaa (Fos proto-oncogene, AP-1 transcription factor subunit a): implicated via orthology, IEA based on FOS (Hsa)
- fosab (Fos proto-oncogene, AP-1 transcription factor subunit b): implicated via orthology, IEA based on FOS (Hsa)
- ghra (growth hormone receptor a): implicated via orthology, IEA based on GHR (Hsa)
- ghrb (growth hormone receptor b): implicated via orthology, IEA based on GHR (Hsa)
- gsk3ba (glycogen synthase kinase 3 beta, genome duplicate a): implicated via orthology, IEA based on GSK3B (Hsa) | marker via orthology, IEA based on GSK3B (Hsa)
- gsk3bb (glycogen synthase kinase 3 beta, genome duplicate b): implicated via orthology, IEA based on GSK3B (Hsa) | marker via orthology, IEA based on GSK3B (Hsa)
- gstm.1 (glutathione S-transferase mu, tandem duplicate 1): implicated via orthology, IEA based on GSTM1 (Hsa)
- gstm.2 (glutathione S-transferase mu tandem duplicate 2): implicated via orthology, IEA based on GSTM1 (Hsa)
- hif1aa (hypoxia inducible factor 1 subunit alpha a): implicated via orthology, IEA based on HIF1A (Hsa)
- hif1ab (hypoxia inducible factor 1 subunit alpha b): implicated via orthology, IEA based on HIF1A (Hsa)
- hnrnpa1a (heterogeneous nuclear ribonucleoprotein A1a): marker via orthology, IEA based on HNRNPA1 (Hsa)
- hnrnpa1b (heterogeneous nuclear ribonucleoprotein A1b): marker via orthology, IEA based on HNRNPA1 (Hsa)
- hnrnph1 (heterogeneous nuclear ribonucleoprotein H1): marker via orthology, IEA based on HNRNPH1 (Hsa)
- hnrnph1l (heterogeneous nuclear ribonucleoprotein H1, like): marker via orthology, IEA based on HNRNPH1 (Hsa)
- il21 (interleukin 21): marker via orthology, IEA based on IL21 (Hsa)
- il6 (interleukin 6 (interferon, beta 2)): marker via orthology, IEA based on Il6 (Rno)
- itih3b.1 (inter-alpha-trypsin inhibitor heavy chain 3b, tandem duplicate 1): marker via orthology, IEA based on Itih4 (Rno)
- kdm4b (lysine demethylase 4B): marker via orthology, IEA based on KDM4B (Hsa)
- kdm5ba (lysine demethylase 5Ba): implicated via orthology, IEA based on KDM5B (Hsa)
- kdm5bb (lysine demethylase 5Bb): implicated via orthology, IEA based on KDM5B (Hsa)
- kras (KRas proto-oncogene, GTPase): implicated via orthology, IEA based on KRAS (Hsa)
- mapk1 (mitogen-activated protein kinase 1): marker via orthology, IEA based on MAPK1 (Hsa)
- mapk3 (mitogen-activated protein kinase 3): marker via orthology, IEA based on MAPK3 (Hsa)
- mapk8a (mitogen-activated protein kinase 8a): marker via orthology, IEA based on MAPK8 (Hsa)
- mapk8b (mitogen-activated protein kinase 8b): marker via orthology, IEA based on MAPK8 (Hsa)
- mbd4 (methyl-CpG binding domain protein 4): implicated via orthology, IEA based on MBD4 (Hsa) | marker via orthology, IEA based on MBD4 (Hsa)
- men1 (multiple endocrine neoplasia I): implicated via orthology, IEA based on Men1 (Rno)
- met (MET proto-oncogene, receptor tyrosine kinase): marker via orthology, IEA based on MET (Hsa)
- mmp2 (matrix metallopeptidase 2): marker via orthology, IEA based on Mmp2 (Rno)
- mmp30 (matrix metallopeptidase 30): implicated via orthology, IEA based on MMP3 (Hsa)
- mmp9 (matrix metallopeptidase 9): implicated via orthology, IEA based on Mmp9 (Rno) | marker via orthology, IEA based on Mmp9 (Rno)
- mre11a (MRE11 homolog A, double strand break repair nuclease): implicated via orthology, IEA based on MRE11 (Hsa)
- myca (MYC proto-oncogene, bHLH transcription factor a): implicated via orthology, IEA based on Myc (Rno)
- mycb (MYC proto-oncogene, bHLH transcription factor b): implicated via orthology, IEA based on Myc (Rno)
- nap1l1 (nucleosome assembly protein 1-like 1): marker via orthology, IEA based on NAP1L1 (Hsa)
- nod2 (nucleotide-binding oligomerization domain containing 2): implicated via orthology, IEA based on NOD2 (Hsa)
- pik3r3a (phosphoinositide-3-kinase, regulatory subunit 3a (gamma)): marker via orthology, IEA based on PIK3R3 (Hsa)
- pik3r3b (phosphoinositide-3-kinase, regulatory subunit 3b (gamma)): marker via orthology, IEA based on PIK3R3 (Hsa)
- plaua (plasminogen activator, urokinase a): implicated via orthology, IEA based on PLAU (Hsa)
- plaub (plasminogen activator, urokinase b): implicated via orthology, IEA based on PLAU (Hsa)
- pms2 (PMS1 homolog 2, mismatch repair system component): implicated via orthology, IEA based on PMS2 (Hsa)
- pold1 (polymerase (DNA directed), delta 1, catalytic subunit): implicated via orthology, IEA based on POLD1 (Hsa)
- pole (polymerase (DNA directed), epsilon): implicated via orthology, IEA based on POLE (Hsa)
- ppp1r9ba (protein phosphatase 1, regulatory subunit 9Ba): marker via orthology, IEA based on PPP1R9B (Hsa)
- ppp1r9bb (protein phosphatase 1, regulatory subunit 9Bb): marker via orthology, IEA based on PPP1R9B (Hsa)
- ptgs2a (prostaglandin-endoperoxide synthase 2a): implicated via orthology, IEA based on Ptgs2 (Rno)
- ptgs2b (prostaglandin-endoperoxide synthase 2b): implicated via orthology, IEA based on Ptgs2 (Rno)
- runx3 (RUNX family transcription factor 3): implicated via orthology, IEA based on RUNX3 (Hsa)
- sav1 (salvador family WW domain containing protein 1): implicated via orthology, IEA based on Sav1 (Mmu)
- snrpf (small nuclear ribonucleoprotein polypeptide F): marker via orthology, IEA based on SNRPF (Hsa)
- sod2 (superoxide dismutase 2, mitochondrial): implicated via orthology, IEA based on SOD2 (Hsa)
- spint1a (serine peptidase inhibitor, Kunitz type 1 a): marker via orthology, IEA based on SPINT1 (Hsa)
- spint1b (serine peptidase inhibitor, Kunitz type 1 b): marker via orthology, IEA based on SPINT1 (Hsa)
- sult1st4 (sulfotransferase family 1, cytosolic sulfotransferase 4): implicated via orthology, IEA based on SULT1A1 (Hsa)
- tgfb2 (transforming growth factor, beta 2): implicated via orthology, IEA based on TGFB2 (Hsa)
- tyms (thymidylate synthetase): marker via orthology, IEA based on Tyms (Rno)

Identifier: DOID:5353
Synonyms: colon disorder; colonic diseases
Parent terms: is a intestinal disease
Child terms with annotated genes: colitis (196); intestinal pseudo-obstruction (21); functional diarrhea (2); megacolon (42); diverticulitis of colon (1); functional colonic disease (17); Colonic Diverticulosis (1); Colorectal Neoplasms (663)
